diabetes mellitus
Xenopus laevis, Alliance of Genome Resources disease annotations

A glucose metabolism disease that is characterized by chronic hyperglycaemia with disturbances of carbohydrate, fat and protein metabolism resulting from defects in insulin secretion, insulin action, or both.

Identifier: DOID:9351
Synonyms: diabetes
Parent terms: is a endocrine system disease; is a glucose metabolism disease
Child terms with annotated genes: Donohue syndrome (2); maturity-onset diabetes of the young (21); microcephaly, epilepsy, and diabetes syndrome (3); thiamine-responsive megaloblastic anemia syndrome (3); pancreatic hypoplasia-diabetes-congenital heart disease syndrome (2); Woodhouse-Sakati syndrome (1); gestational diabetes (68); prediabetes syndrome (9); neonatal diabetes mellitus (9); Diabetes Complications (210); type 2 diabetes mellitus (527); type 1 diabetes mellitus (179)
Further genes annotated only to more specific terms: 559
Evidence codes: IEA electronic annotation

Associated genes (109):
- cpb2.L (carboxypeptidase B2 L homeolog): marker via orthology, IEA based on CPB2 (Hsa)
- slc2a1.S (solute carrier family 2 (facilitated glucose transporter), member 1 S homeolog): marker via orthology, IEA based on SLC2A1 (Hsa)
- gnb3.L (guanine nucleotide binding protein (G protein), beta polypeptide 3 L homeolog): implicated via orthology, IEA based on GNB3 (Hsa)
- kcnj11.L (potassium inwardly rectifying channel subfamily J member 11 L homeolog): implicated via orthology, IEA based on KCNJ11 (Hsa)
- ctsb.L (cathepsin B L homeolog): implicated via orthology, IEA based on CTSB (Hsa)
- slc2a3.L (solute carrier family 2 member 3 L homeolog): marker via orthology, IEA based on SLC2A3 (Hsa)
- hgf.L (hepatocyte growth factor L homeolog): marker via orthology, IEA based on HGF (Hsa)
- gck.L (glucokinase (hexokinase 4) L homeolog): implicated via orthology, IEA based on GCK (Hsa)
- g6pd.L (glucose-6-phosphate dehydrogenase L homeolog): implicated via orthology, IEA based on G6PD (Hsa)
- fn1.S (fibronectin 1 S homeolog): marker via orthology, IEA based on FN1 (Hsa)
- apoe.S (apolipoprotein E S homeolog): implicated via orthology, IEA based on APOE (Hsa)
- egfr.L (epidermal growth factor receptor L homeolog): marker via orthology, IEA based on EGFR (Hsa)
- ptpn1.S (protein tyrosine phosphatase non-receptor type 1 S homeolog): marker via orthology, IEA based on PTPN1 (Hsa)
- acp1.L (acid phosphatase 1 L homeolog): implicated via orthology, IEA based on ACP1 (Hsa)
- kcnj11.S (potassium inwardly rectifying channel subfamily J member 11 S homeolog): implicated via orthology, IEA based on KCNJ11 (Hsa)
- vim.L (vimentin L homeolog): marker via orthology, IEA based on VIM (Hsa)
- mthfr.S (methylenetetrahydrofolate reductase (NAD(P)H) S homeolog): implicated via orthology, IEA based on MTHFR (Hsa)
- apoe.L (apolipoprotein E L homeolog): implicated via orthology, IEA based on APOE (Hsa)
- vim.S (vimentin S homeolog): marker via orthology, IEA based on VIM (Hsa)
- glo1.L (glyoxalase 1 L homeolog): implicated via orthology, IEA based on GLO1 (Hsa)
- gh1.L (growth hormone 1 L homeolog): marker via orthology, IEA based on GH1 (Hsa)
- ptpn1.L (protein tyrosine phosphatase non-receptor type 1 L homeolog): marker via orthology, IEA based on PTPN1 (Hsa)
- tcf7l2.L (transcription factor 7 like 2 L homeolog): implicated via orthology, IEA based on TCF7L2 (Hsa)
- btc.L (betacellulin L homeolog): implicated via orthology, IEA based on BTC (Hsa)
- tcf7l2.S (transcription factor 7 like 2 S homeolog): implicated via orthology, IEA based on TCF7L2 (Hsa)
- il10.L (interleukin 10 L homeolog): marker via orthology, IEA based on IL10 (Hsa)
- igf2.S (insulin like growth factor 2 S homeolog): implicated via orthology, IEA based on IGF2 (Hsa)
- insr.S (insulin receptor S homeolog): implicated via orthology, IEA based on INSR (Hsa)
- nppb.L (natriuretic peptide B L homeolog): marker via orthology, IEA based on NPPB (Hsa)
- apob.L (apolipoprotein B L homeolog): marker via orthology, IEA based on APOB (Hsa)
- nppb.S (natriuretic peptide B S homeolog): marker via orthology, IEA based on NPPB (Hsa)
- mtor.L (mechanistic target of rapamycin kinase L homeolog): implicated via orthology, IEA based on MTOR (Hsa)
- f3.L (coagulation factor III (thromboplastin, tissue factor) L homeolog): marker via orthology, IEA based on F3 (Hsa)
- il6.S (interleukin 6 S homeolog): implicated via orthology, IEA based on IL6 (Hsa)
- cd40lg.L (CD40 ligand (TNF superfamily, member 5, hyper-IgM syndrome) L homeolog): marker via orthology, IEA based on CD40LG (Hsa)
- slc19a3.2.L (solute carrier family 19 member 3 gene 2 L homeolog): implicated via orthology, IEA based on SLC19A2 (Hsa)
- gipr.L (gastric inhibitory polypeptide receptor L homeolog): implicated via orthology, IEA based on GIPR (Hsa)
- g6pd.S (glucose-6-phosphate dehydrogenase S homeolog): implicated via orthology, IEA based on G6PD (Hsa)
- tgfb1.S (transforming growth factor beta 1 S homeolog): marker via orthology, IEA based on TGFB1 (Hsa)
- dnajc3.L (DnaJ heat shock protein family (Hsp40) member C3 L homeolog): implicated via orthology, IEA based on DNAJC3 (Hsa)
- gstt1.L (glutathione S-transferase theta 1 L homeolog): implicated via orthology, IEA based on GSTT1 (Hsa)
- hmgcr.L (3-hydroxy-3-methylglutaryl-CoA reductase L homeolog): implicated via orthology, IEA based on HMGCR (Hsa)
- gsr.L (glutathione reductase L homeolog): marker via orthology, IEA based on GSR (Hsa)
- igf1.S (insulin like growth factor 1 S homeolog): marker via orthology, IEA based on IGF1 (Hsa)
- ins.S (insulin S homeolog): implicated via orthology, IEA based on INS (Hsa)
- il6.L (interleukin 6 L homeolog): implicated via orthology, IEA based on IL6 (Hsa)
- gh1.S (growth hormone 1 S homeolog): marker via orthology, IEA based on GH1 (Hsa)
- pdx1.S (pancreatic and duodenal homeobox 1 S homeolog): implicated via orthology, IEA based on PDX1 (Hsa)
- mmp3.L (matrix metallopeptidase 3 L homeolog): marker via orthology, IEA based on MMP3 (Hsa)
- wfs1.S (Wolfram syndrome 1 (wolframin) S homeolog): implicated via orthology, IEA based on WFS1 (Hsa)
- htra1.S (htra serine peptidase 1 S homeolog): marker via orthology, IEA based on HTRA1 (Hsa)
- ccl5.L (chemokine (C-C motif) ligand 5 L homeolog): marker via orthology, IEA based on CCL5 (Hsa)
- alad.S (aminolevulinate dehydratase S homeolog): marker via orthology, IEA based on ALAD (Hsa)
- cyp1a1.L (cytochrome P450 family 1 subfamily A member 1 L homeolog): implicated via orthology, IEA based on CYP1A1 (Hsa)
- igf1.L (insulin like growth factor 1 L homeolog): marker via orthology, IEA based on IGF1 (Hsa)
- tnfsf10.L (TNF superfamily member 10 L homeolog): implicated via orthology, IEA based on TNFSF10 (Hsa)
- vdr.S (vitamin D receptor S homeolog): implicated via orthology, IEA based on VDR (Hsa)
- enpp1.L (ectonucleotide pyrophosphatase/phosphodiesterase 1 L homeolog): implicated via orthology, IEA based on ENPP1 (Hsa)
- hgf.S (hepatocyte growth factor S homeolog): marker via orthology, IEA based on HGF (Hsa)
- igf1r.L (insulin like growth factor 1 receptor L homeolog): marker via orthology, IEA based on IGF1R (Hsa)
- cdkal1.S (CDK5 regulatory subunit associated protein 1-like 1 S homeolog): implicated via orthology, IEA based on CDKAL1 (Hsa)
- slc2a1.L (solute carrier family 2 (facilitated glucose transporter), member 1 L homeolog): marker via orthology, IEA based on SLC2A1 (Hsa)
- gnb3.S (guanine nucleotide binding protein (G protein), beta polypeptide 3 S homeolog): implicated via orthology, IEA based on GNB3 (Hsa)
- vim.2.L (vimentin, gene 2 L homeolog): marker via orthology, IEA based on VIM (Hsa)
- cdh1.S (cadherin 1, type 1 S homeolog): marker via orthology, IEA based on CDH1 (Hsa)
- ucp3.L (uncoupling protein 3 (mitochondrial, proton carrier) L homeolog): implicated via orthology, IEA based on UCP3 (Hsa)
- hmgcr.S (3-hydroxy-3-methylglutaryl-CoA reductase S homeolog): implicated via orthology, IEA based on HMGCR (Hsa)
- rfx6.L (regulatory factor X6 L homeolog): implicated via orthology, IEA based on RFX6 (Hsa)
- insr.L (insulin receptor L homeolog): implicated via orthology, IEA based on INSR (Hsa)
- mthfr.L (methylenetetrahydrofolate reductase (NAD(P)H) L homeolog): implicated via orthology, IEA based on MTHFR (Hsa)
- vdr.L (vitamin D receptor L homeolog): implicated via orthology, IEA based on VDR (Hsa)
- tgfb1.L (transforming growth factor beta 1 L homeolog): marker via orthology, IEA based on TGFB1 (Hsa)
- ins.L (insulin L homeolog): implicated via orthology, IEA based on INS (Hsa)
- ctsb.S (cathepsin B S homeolog): implicated via orthology, IEA based on CTSB (Hsa)
- ptpn22.L (protein tyrosine phosphatase non-receptor type 22 L homeolog): implicated via orthology, IEA based on PTPN22 (Hsa)
- igf2.L (insulin like growth factor 2 L homeolog): implicated via orthology, IEA based on IGF2 (Hsa)
- gc.S (group-specific component (vitamin D binding protein) S homeolog): marker via orthology, IEA based on GC (Hsa)
- arpc3.L (actin related protein 2/3 complex subunit 3 L homeolog): marker via orthology, IEA based on ARPC3 (Hsa)
- slc19a2.L (solute carrier family 19 member 2 L homeolog): implicated via orthology, IEA based on SLC19A2 (Hsa)
- cdh1.L (cadherin 1, type 1 L homeolog): marker via orthology, IEA based on CDH1 (Hsa)
- gstm1.S (glutathione S-transferase mu 1 S homeolog): implicated via orthology, IEA based on GSTM1 (Hsa)
- cyp1a1.S (cytochrome P450 family 1 subfamily A member 1 S homeolog): implicated via orthology, IEA based on CYP1A1 (Hsa)
- apob.S (apolipoprotein B S homeolog): marker via orthology, IEA based on APOB (Hsa)
- htra1.L (htra serine peptidase 1 L homeolog): marker via orthology, IEA based on HTRA1 (Hsa)
- sod3.L (superoxide dismutase 3 L homeolog): implicated via orthology, IEA based on SOD3 (Hsa)
- alad.L (aminolevulinate dehydratase L homeolog): marker via orthology, IEA based on ALAD (Hsa)
- glo1.S (glyoxalase 1 S homeolog): implicated via orthology, IEA based on GLO1 (Hsa)
- pdx1.L (pancreatic and duodenal homeobox 1 L homeolog): implicated via orthology, IEA based on PDX1 (Hsa)
- slc19a2.S (solute carrier family 19 member 2 S homeolog): implicated via orthology, IEA based on SLC19A2 (Hsa)
- igf1r.S (insulin like growth factor 1 receptor S homeolog): marker via orthology, IEA based on IGF1R (Hsa)
- gipr.S (gastric inhibitory polypeptide receptor S homeolog): implicated via orthology, IEA based on GIPR (Hsa)
- ccl5.S (chemokine (C-C motif) ligand 5 S homeolog): marker via orthology, IEA based on CCL5 (Hsa)
- il10.S (interleukin 10 S homeolog): marker via orthology, IEA based on IL10 (Hsa)
- acp1.S (acid phosphatase 1 S homeolog): implicated via orthology, IEA based on ACP1 (Hsa)
- tnfsf10.S (TNF superfamily member 10 S homeolog): implicated via orthology, IEA based on TNFSF10 (Hsa)
- f3.S (coagulation factor III (thromboplastin, tissue factor) S homeolog): marker via orthology, IEA based on F3 (Hsa)
- cpb2.S (carboxypeptidase B2 S homeolog): marker via orthology, IEA based on CPB2 (Hsa)
- fn1.L (fibronectin 1 L homeolog): marker via orthology, IEA based on FN1 (Hsa)
- wfs1.L (Wolfram syndrome 1 (wolframin) L homeolog): implicated via orthology, IEA based on WFS1 (Hsa)
- arpc3.S (actin related protein 2/3 complex subunit 3 S homeolog): marker via orthology, IEA based on ARPC3 (Hsa)
- ggt1.L (gamma-glutamyltransferase 1 L homeolog): marker via orthology, IEA based on GGT1 (Hsa)
- cd40lg.S (CD40 ligand (TNF superfamily, member 5, hyper-IgM syndrome) S homeolog): marker via orthology, IEA based on CD40LG (Hsa)
- egfr.S (epidermal growth factor receptor S homeolog): marker via orthology, IEA based on EGFR (Hsa)
- btc.S (betacellulin S homeolog): implicated via orthology, IEA based on BTC (Hsa)
- gck.S (glucokinase (hexokinase 4) S homeolog): implicated via orthology, IEA based on GCK (Hsa)
- f7.S (coagulation factor 7 (serum prothrombin conversion accelerator) S homeolog): marker via orthology, IEA based on F7 (Hsa)
- sod3.S (superoxide dismutase 3 S homeolog): implicated via orthology, IEA based on SOD3 (Hsa)
- ggt1.S (gamma-glutamyltransferase 1 S homeolog): marker via orthology, IEA based on GGT1 (Hsa)
- itga2.L (integrin subunit alpha 2 L homeolog): implicated via orthology, IEA based on ITGA2 (Hsa)
